Relations of Homo sapiens VARS2 in curated interaction databases, through Pathway Commons

VARS2 interacts with AARS2 (BioGRID) [PMID 34079125]; ABI1 (IntAct/BioGRID) [PMID 32296183]; ABI2 (IntAct/BioGRID) [PMID 25416956, 29892012, 32296183]; ABI3 (IntAct/BioGRID) [PMID 32296183]; ACAD9 (BioGRID) [PMID 32877691]; AIFM1 (BioGRID) [PMID 34079125]; AK4 (BioGRID) [PMID 33961781]; AMACR (BioGRID) [PMID 33961781]; APEX1 (BioGRID) [PMID 28986522]; AUH (BioGRID) [PMID 32877691]; AVPR2 (BioGRID) [PMID 33961781]; BCL2L12 (BioGRID) [PMID 33961781]; BPNT1 (IntAct/BioGRID) [PMID 28514442, 33961781]; C1QBP (BioGRID) [PMID 32877691]; C8orf82 (BioGRID) [PMID 32877691]; CCDC90B (BioGRID) [PMID 32877691]; CD274 (BioGRID) [PMID 32941674]; CHCHD1 (BioGRID) [PMID 32877691]; CLPP (BioGRID) [PMID 31056398, 32628020]; CMTM5 (IntAct/BioGRID) [PMID 25416956]; COX15 (BioGRID) [PMID 32877691]; COX4I1 (BioGRID) [PMID 34079125]; COX8A (BioGRID) [PMID 34079125]; CRYZ (BioGRID) [PMID 32877691]; CS (BioGRID) [PMID 32877691, 34079125].
VARS2 interacts with DNAJA3 (BioGRID) [PMID 33957083]; EEF1A1 (HPRD) [PMID 3169261]; EEF1B2 (HPRD) [PMID 3169261]; EEF1D (HPRD) [PMID 3169261]; EEF1G (HPRD) [PMID 3169261]; EXD2 (BioGRID) [PMID 32877691]; FASTKD3 (BioGRID) [PMID 32877691]; FASTKD5 (BioGRID) [PMID 32877691]; FHIP2B (IntAct) [PMID 34882091]; FPR1 (BioGRID) [PMID 33961781]; GATD3 (BioGRID) [PMID 32877691]; GFM1 (BioGRID) [PMID 32877691]; GPR182 (BioGRID) [PMID 33961781]; GRSF1 (BioGRID) [PMID 29395067]; GRWD1 (BioGRID) [PMID 29991511]; HINT2 (BioGRID) [PMID 32877691]; HSCB (BioGRID) [PMID 33957083]; HSPA9 (BioGRID) [PMID 33957083]; HSPD1 (IntAct/BioGRID) [PMID 29568061]; HTRA2 (IntAct/BioGRID) [PMID 31617661]; IMMP1L (IntAct/BioGRID) [PMID 31617661]; IMMP2L (IntAct/BioGRID) [PMID 31617661]; KISS1 (BioGRID) [PMID 33961781]; LRPPRC (BioGRID) [PMID 32877691]; MAL2 (IntAct/BioGRID) [PMID 25416956].
VARS2 interacts with MCUB (BioGRID) [PMID 32877691]; MCUR1 (BioGRID) [PMID 32877691]; MDH2 (BioGRID) [PMID 32877691]; METTL15 (BioGRID) [PMID 32877691]; METTL17 (BioGRID) [PMID 32877691]; MGST3 (IntAct) [PMID 29568061]; MRM1 (BioGRID) [PMID 29568061]; MRPL11 (BioGRID) [PMID 32877691]; MRPL58 (IntAct/BioGRID) [PMID 20186120, 32877691]; MRPS12 (BioGRID) [PMID 32877691]; MRPS24 (BioGRID) [PMID 33961781]; MRPS26 (BioGRID) [PMID 32877691]; MRRF (BioGRID) [PMID 32877691]; MTERF3 (BioGRID) [PMID 32877691]; MTFMT (BioGRID) [PMID 32877691]; MTG1 (BioGRID) [PMID 32877691]; MTG2 (BioGRID) [PMID 32877691]; MTIF2 (BioGRID) [PMID 32877691]; MTIF3 (BioGRID) [PMID 32877691]; MTNAP1 (BioGRID) [PMID 32877691]; MTRES1 (BioGRID) [PMID 32877691]; MTRF1 (BioGRID) [PMID 32877691]; MTRF1L (BioGRID) [PMID 32877691]; NCK2 (IntAct/BioGRID) [PMID 25416956, 32296183]; NDUFS7 (IntAct/BioGRID) [PMID 28514442, 33961781].
VARS2 interacts with NGRN (BioGRID) [PMID 32877691]; OTC (BioGRID) [PMID 32877691]; PARL (IntAct/BioGRID) [PMID 31617661]; PDHA1 (BioGRID) [PMID 34079125]; PDK1 (IntAct/BioGRID) [PMID 29568061]; PHB1 (BioGRID) [PMID 27025967]; PIK3CA (IntAct/BioGRID) [PMID 18230642, 18624398]; PLEKHA4 (BioGRID) [PMID 31091453]; PMPCA (BioGRID) [PMID 32877691]; PMPCB (BioGRID) [PMID 32877691]; POTEJ (BioGRID) [PMID 35831314]; RAF1 (BioGRID) [PMID 36244648]; RMND1 (BioGRID) [PMID 32877691]; RPUSD3 (BioGRID) [PMID 32877691]; RPUSD4 (BioGRID) [PMID 32877691]; SFXN1 (BioGRID) [PMID 34079125]; SLIRP (BioGRID) [PMID 32877691]; SNIP1 (BioGRID) [PMID 30404004]; SORBS3 (IntAct/BioGRID) [PMID 25416956, 32296183]; SSBP1 (BioGRID) [PMID 32877691]; SURF1 (BioGRID) [PMID 32877691]; TACO1 (BioGRID) [PMID 32877691]; TACSTD2 (BioGRID) [PMID 33961781]; TBRG4 (BioGRID) [PMID 32877691]; TEFM (BioGRID) [PMID 32877691].
VARS2 interacts with TFAM (BioGRID) [PMID 32877691]; TRAP1 (BioGRID) [PMID 34079125]; TRMT61B (IntAct/BioGRID) [PMID 29568061]; TRUB2 (BioGRID) [PMID 32877691]; TSFM (BioGRID) [PMID 32877691]; TUFM (BioGRID) [PMID 32877691]; UCK2 (IntAct/BioGRID) [PMID 28514442, 33961781]; UQCRFS1 (BioGRID) [PMID 33961781]; VWA8 (BioGRID) [PMID 32877691]; WWOX (BioGRID) [PMID 30619736]; YARS2 (BioGRID) [PMID 33961781].